Gene set: Permanent neonatal diabetes mellitus
Species: Homo sapiens
Database: Enrichr library Rare Diseases AutoRIF ARCHS4 Predictions
Set type: genes associated with a disease
Resource: https://amp.pharm.mssm.edu/geneshot/

Genes (200):
PCSK1, UCN3, HPN, ABCA5, KCNK16, RNF128, SERPINF2, SLC16A12, SLC7A8, ERO1B, RGPD5, DYNLT3, HMGCLL1, ACVR1C, MAT1A, SHISAL2B, AKAIN1, ELAPOR1, PON3, CASR, TM4SF4, ZDHHC2, CPEB4, PHKG1, TPD52,
SLC7A2, ABCG5, TMEM37, SCG5, RIN2, SLC38A4, PTPRN2, EDN3, A1CF, ARFGEF3, AMBP, CHST9, RAB3B, RGPD6, BMP5, NR0B2, SSTR3, PLCXD3, CPE, SEC22B, DEPP1, SERPINA10, SLC29A4, ENPP2, MOB1B,
SYNGR4, STRN3, FGL1, NKX2-2, SCG2, TMEM61, RCAN3, KCNMB2, PAH, RAB17, TMEM176B, CFC1B, TTR, G6PC2, C4A, FNIP1, PNPO, EPHX2, PFKFB2, PCBD1, SERPINA5, NAA20, HOOK1, QPCT, SAR1B,
WNT4, CHP1, ABCC8, SSR4, CBX6, RPH3AL, RP11-385J1.3, TMEM33, KCNK3, SMIM22, SCGB2A1, CRYBA2, SLC30A8, CD99, SCG3, APOH, CSNK1A1, CYP4V2, PDZK1, PAM, EHHADH, ANXA7, MRLN, RGN, PCSK2,
TBC1D24, TOM1L1, PROC, HEPACAM2, SLC25A34, F10, PARM1, ANO5, ITIH3, PEMT, DNAJC3, ARHGAP1, PTEN, SLC2A13, CNTN4, EAF1, RAB33B, HGD, OCLN, RIMBP2, CHDH, CHGB, RGL3, CFI, GCG,
GCNT4, FAM174B, ACAT1, PRODH2, SCGN, GCK, CFC1, SSR1, USH1C, HADH, TTC39A, PTPRN, ANG, PAPSS2, INS-IGF2, CIROZ, ERICH5, CYSTM1, GPX3, GJB1, PDX1, PRXL2C, ENPP5, ASGR1, FMO5,
RFX6, PPM1H, RP11-407N17.3, ERLN, FXYD2, F11, CADPS, FAM76A, MNX1, TTC22, MYO3A, PALS2, GOLT1A, ADCYAP1, NEUROD1, F2, MLXIPL, SEC11C, GNAS, MARVELD2, ELL2, TSPYL1, DNAJC12, GC, SYT7,
TMEM176A, MAN1A1, VWA5B2, RBP4, TMED6, TMED4, SMPDL3A, SYT14, AGFG2, PTPN3, IAPP, RRAGD, HNF4A, NPC1L1, PRELID3B, GCH1, PIPOX, TMEM59, SERPINA1, FXYD6-FXYD2, SAMD12, GAD2, INS, MAFA, PATJ
